Organism: Homo sapiens
Source: miEAA, miRBase Seed family mature

microRNAs (1):
hsa-miR-4277

microRNA set: CAGUUCU
